Gene set: DU-4475
Species: Homo sapiens
Database: Harmonizome dataset COSMIC Cell Line Gene CNV Profiles
Description: disease: ductal carcinoma (Cell Line Ontology, CLO_0002842)
Set type: cell line
Association: gene-cell line associations by copy number variation of gene across cell lines
Measurement: copy number variation by microarray

Low copy number (26):
BMPR1A LDB3 TRDN TRIM51HP TRIM48 NKAIN2 SLC35D4 CABLES1 RIOK3 LCORL MED28 LAP3 LDB2 QDPR FAM184B CLRN2 NCAPG DCAF16 LINC00462 CYSLTR2 RB1-DT MIR744 RCBTB2 MAP2K4 LPAR6
RB1
